Organism: Gallus gallus
Source: miRDB v6.0
Method: targets predicted by MirTarget, scored from 50 to 100; a score above 80 is most likely real

Predicted targets, score 80 to 90 (50):
- LYPD1 (LY6/PLAUR domain containing 1)
- FBXL7 (F-box and leucine rich repeat protein 7)
- MSI2 (musashi RNA binding protein 2)
- FRMD5 (FERM domain containing 5)
- ETV6 (ETS variant 6)
- FAM161B (family with sequence similarity 161, member B)
- C1GALT1 (core 1 synthase, glycoprotein-N-acetylgalactosamine 3-beta-galactosyltransferase 1)
- ZNF148 (zinc finger protein 148)
- LOC427973 (claudin-8)
- PPM1E (protein phosphatase, Mg2+/Mn2+ dependent 1E)
- IFITM5 (interferon induced transmembrane protein 5)
- ZNF384 (zinc finger protein 384)
- C12orf75 (chromosome 12 open reading frame 75)
- WDSUB1 (WD repeat, sterile alpha motif and U-box domain containing 1)
- DNAJB9 (DnaJ heat shock protein family (Hsp40) member B9)
- AADAT (aminoadipate aminotransferase)
- CRABP1 (cellular retinoic acid binding protein 1)
- SLC38A2 (solute carrier family 38 member 2)
- PKIB (protein kinase (cAMP-dependent, catalytic) inhibitor beta)
- PAPD5 (poly(A) RNA polymerase D5, non-canonical)
- PBLD (phenazine biosynthesis like protein domain containing)
- UBE3C (ubiquitin protein ligase E3C)
- KBTBD11 (kelch repeat and BTB domain containing 11)
- LMO4 (LIM domain only 4)
- KCNA6 (potassium voltage-gated channel subfamily A member 6)
- PFDN4 (prefoldin subunit 4)
- PDPK1 (3-phosphoinositide dependent protein kinase 1)
- FGF7 (fibroblast growth factor 7)
- NR6A1 (nuclear receptor subfamily 6 group A member 1)
- CNTNAP5 (contactin associated protein 5)
- TRAPPC8 (trafficking protein particle complex 8)
- SH3BGRL3 (SH3 domain binding glutamate rich protein like 3)
- DCLK1 (doublecortin like kinase 1)
- PDGFRA (platelet-derived growth factor receptor, alpha polypeptide)
- HPS5 (HPS5 biogenesis of lysosomal organelles complex 2 subunit 2)
- CCNT2 (cyclin T2)
- FRS2 (fibroblast growth factor receptor substrate 2)
- DPH6 (diphthamine biosynthesis 6)
- PIM3 (pim-3 oncogene)
- HSPA13 (heat shock protein family A (Hsp70) member 13)
- TFAP2B (transcription factor AP-2 beta)
- NPR3 (natriuretic peptide receptor 3)
- PEX5L (peroxisomal biogenesis factor 5 like)
- TINAG (tubulointerstitial nephritis antigen)
- TMEM8B (transmembrane protein 8B)
- XKR6 (XK related 6)
- GLI3 (GLI family zinc finger 3)
- ABL2 (ABL proto-oncogene 2, non-receptor tyrosine kinase)
- VAPB (VAMP associated protein B and C)
- CENPQ (centromere protein Q)

Predicted targets, score 90 to 100 (34):
- ACTBL2 (actin, beta-like 2)
- ADAMTS20 (ADAM metallopeptidase with thrombospondin type 1 motif 20)
- ADD3 (adducin 3 (gamma))
- ATP10A (ATPase phospholipid transporting 10A (putative))
- CCPG1 (cell cycle progression 1)
- CMTM3 (CKLF like MARVEL transmembrane domain containing 3)
- COLQ (collagen like tail subunit of asymmetric acetylcholinesterase)
- DIP2B (disco interacting protein 2 homolog B)
- DTNB (dystrobrevin beta)
- EHMT1 (euchromatic histone lysine methyltransferase 1)
- FAR1 (fatty acyl-CoA reductase 1)
- GXYLT1 (glucoside xylosyltransferase 1)
- IGFBP5 (insulin like growth factor binding protein 5)
- IPMK (inositol polyphosphate multikinase)
- ITM2B (integral membrane protein 2B)
- JAZF1 (JAZF zinc finger 1)
- LARP1 (La ribonucleoprotein domain family member 1)
- LARP4 (La ribonucleoprotein domain family member 4)
- NFATC1 (nuclear factor of activated T-cells 1)
- NFATC2 (nuclear factor of activated T-cells 2)
- NT5DC1 (5'-nucleotidase domain containing 1)
- PHF6 (PHD finger protein 6)
- PPME1 (protein phosphatase methylesterase 1)
- RALB (RAS like proto-oncogene B)
- RBM18 (RNA binding motif protein 18)
- RBM24 (RNA binding motif protein 24)
- SCAMP4 (secretory carrier membrane protein 4)
- SLC45A4 (solute carrier family 45 member 4)
- STRN3 (striatin 3)
- TASOR2 (transcription activation suppressor family member 2)
- TEX2L (testis expressed 2)
- TMEM121 (transmembrane protein 121)
- TMEM41B (transmembrane protein 41B)
- TNFSF10 (tumor necrosis factor superfamily member 10)

Transcript models since retired from RefSeq, score 80 or more (47):
- XM_015296168
- XM_419232
- XM_015285235
- XM_015296185
- XM_015296177
- XM_004947259
- XM_015296182
- XM_015296176
- XM_015281819
- XM_015289967
- XM_015296183
- XM_015283889
- XM_015286360
- XM_015283877
- XM_003643977
- XM_015296180
- XM_015281557
- XM_015284831
- XM_015283878
- XM_015296178
- XM_419832
- XM_015283874
- XM_015284470
- XM_015291885
- XM_015287980
- XM_015284551
- XM_415707
- XM_015285237
- XM_015284514
- XM_015285229
- XM_015296173
- XM_015283887
- XM_015296171
- XM_424482
- XM_015294440
- XM_015296172
- XM_015294439
- XM_015290240
- XM_015293915
- XM_015284550
- XM_015281398
- XM_015290375
- XM_015281561
- XM_015296167
- XM_015283879
- XM_015296170
- XM_015281556

microRNA: gga-miR-1721
